D-Isoglucosamine
Homo sapiens, DSigDB

Evidence: text mining of abstracts

Genes named with it (13):
- ALB (albumin): PMID 20121704, 21496193, 23588063, 20202728, 23871378, 21147957
- DIANPH: PMID 21883672, 21527256, 24187828, 22579765, 23970406, 23492569
- FN3K (fructosamine 3 kinase): PMID 23107776, 24908234, 21288167, 20967558, 20967558, 21613209
- GCG (glucagon): PMID 20429832, 21114560, 23110568, 20624837, 24877717, 24383431
- HBB (hemoglobin subunit beta): PMID 20424541, 23776693, 21496193, 23311817, 24348692, 20202728
- HSD11B1 (hydroxysteroid 11-beta dehydrogenase 1): PMID 24801588, 24495344, 21455758, 21816979, 22149131
- IL6 (interleukin 6): PMID 23684438, 24798080, 24362727, 23970406, 25006525
- INS (insulin): PMID 21121709, 21696439, 23659762, 22762347, 22731793, 20210567
- LDHA (lactate dehydrogenase A): PMID 21473769, 24962431, 20850170, 22551094, 22859408
- LEP (leptin): PMID 21224421, 21258825, 22445374, 24877717, 20397731, 22471365
- PNPLA3 (patatin like domain 3, 1-acylglycerol-3-phosphate O-acyltransferase): PMID 20552210, 22464400, 21224421, 21890226, 24877717, 23684438
- ST3GAL4 (ST3 beta-galactoside alpha-2,3-sialyltransferase 4): PMID 23652045, 24187828, 24948058, 21235594, 22554865
- TNF (tumor necrosis factor): PMID 21890226, 21473769, 21473769, 24991532, 22644855, 22554865
